# melioidosis

Organism: Homo sapiens
Source: Rat Genome Database disease ontology annotations
Evidence codes: EXP inferred from experiment; IAGP association of genotype and phenotype; IEP expression pattern; ISO sequence orthology

A primary bacterial infectious disease that results in infection, has material basis in Burkholderia pseudomallei, which is transmitted by contact with the contaminated water or soil. The infection has symptom fever, has symptom respiratory distress, has symptom chest pain, and has symptom stomach pain.

Genes annotated directly (6):
- IFNA1 (interferon alpha 1): IEP PMID:28435890
- IRAK3 (interleukin 1 receptor associated kinase 3): IEP PMID:19114913
- PLAUR (plasminogen activator, urokinase receptor): IEP PMID:20142364
- SERPINF1 (serpin family F member 1): IEP PMID:23992406; IEP PMID:25370187 | severity, ISO PMID:23992406
- TLR5 (toll like receptor 5): EXP from CTD; IEP PMID:17676990 | susceptibility, IAGP from OMIM
- TREM1 (triggering receptor expressed on myeloid cells 1): ISO PMID:18008257 | severity, IEP PMID:18008257 | treatment, ISO PMID:18008257

Identifier: DOID:5052
Synonyms: acute and fulminating melioidosis; melioidoses; Nightcliff gardener's disease; pseudoglanders; subacute and chronic melioidosis; Whitmore's disease
Parent terms: is a primary bacterial infectious disease; is a Burkholderia Infections
